Organism: Macaca mulatta
Source: Gene Ontology annotations
Aspect: molecular function
Evidence codes: IBA biological aspect of ancestor; IEA electronic annotation

Genes annotated directly (1):
- PNLIPRP2 (pancreatic lipase related protein 2): enables, IBA; IEA

GO term: galactolipase activity
Catalysis of the reaction: a 1,2-diacyl-3-O-(beta-D-galactosyl)-sn-glycerol + 2 H2O = 3-beta-D-galactosyl-sn-glycerol + 2 a fatty acid + 2 H+.
Identifier: GO:0047714
Parent terms: is a lipase activity; is a carboxylic ester hydrolase activity
